microRNA set: CUGCUGU
Species: Mus musculus
Database: miEAA, miRBase Seed family mature

microRNAs (1):
mmu-miR-683
